Organism: Schizosaccharomyces pombe
Source: Gene Ontology annotations
Aspect: biological process
Evidence codes: EXP inferred from experiment; IBA biological aspect of ancestor; IC inferred by curator; IEA electronic annotation; IGI genetic interaction; IPI physical interaction; ISO sequence orthology

Genes annotated directly (4):
- hbs1 (translation release factor complex GTPase subunit): involved in, IC; IEA
- sup35 (eRF3-like class 2 translation release factor sup35): involved in, IGI with SGD:S000002579 PMID:9701287; IEA
- erf1 (cytoplasmic translation release factor class I eRF1): involved in, IPI with erf1 PMID:9701287; IBA
- dom34 (translation release factor eRF1 family protein): involved in, EXP PMID:20890290

Genes annotated directly: involved in, ISO (4):
jmj1, mtq2, tif51, tif512

GO term: cytoplasmic translational termination
The process resulting in the release of a polypeptide chain from the ribosome in the cytoplasm, usually in response to a termination codon.
Identifier: GO:0002184
Parent terms: is a translational termination; part of cytoplasmic translation
